Organism: Homo sapiens
Source: Probes & Drugs

Targets (68):
- TPR (translocated promoter region, nuclear basket protein): biochemical pActivity 4.72
- CASP7 (caspase 7): biochemical pActivity 5.4
- CHRM1 (cholinergic receptor muscarinic 1): cellular pActivity 6.14
- RPOZ: biochemical pActivity 4.7
- CGAS (cyclic GMP-AMP synthase): biochemical pActivity 5.16; cellular pActivity 5.16
- ADRA1D (adrenoceptor alpha 1D): cellular pActivity 5.84
- POLB (DNA polymerase beta): biochemical pActivity 4.8
- SCN2A (sodium voltage-gated channel alpha subunit 2): biochemical pActivity 5.48
- ALDH1A1 (aldehyde dehydrogenase 1 family member A1): biochemical pActivity 4.4
- ADRA2C (adrenoceptor alpha 2C): cellular pActivity 5.83
- CYP3A4 (cytochrome P450 family 3 subfamily A member 4): biochemical pActivity 4.9
- KMT2A (lysine methyltransferase 2A): biochemical pActivity 4.55
- MAPT (microtubule associated protein tau): biochemical pActivity 4.9
- CACNA1C (calcium voltage-gated channel subunit alpha1 C): cellular pActivity 5.26
- MTOR (mechanistic target of rapamycin kinase): cellular pActivity 4.76
- CHRM2 (cholinergic receptor muscarinic 2): biochemical pActivity 6.12; cellular pActivity 6.24
- ABCB1 (ATP binding cassette subfamily B member 1): cellular pActivity 4.84
- PRNP (prion protein (Kanno blood group)): cellular pActivity 6.52
- RPOC: biochemical pActivity 4.7
- CHRM3 (cholinergic receptor muscarinic 3): cellular pActivity 6.24
- PLCL1 (phospholipase C like 1 (inactive)): inhibitor
- ADRA2A (adrenoceptor alpha 2A): biochemical pActivity 4.92; cellular pActivity 5.86
- HRH2 (histamine receptor H2): cellular pActivity 5.46
- PLA2G6 (phospholipase A2 group VI): inhibitor
- DRD1 (dopamine receptor D1): biochemical pActivity 4.91
- PLA2G1B (phospholipase A2 group IB): inhibitor; biochemical pActivity 4.0
- KCNH2 (potassium voltage-gated channel subfamily H member 2): biochemical pActivity 6.16
- HTR2A (5-hydroxytryptamine receptor 2A): cellular pActivity 5.85
- APEX1 (apurinic/apyrimidinic endodeoxyribonuclease 1): biochemical pActivity 4.8
- HTR1A (5-hydroxytryptamine receptor 1A): biochemical pActivity 5.65
- PLA2G4A (phospholipase A2 group IVA): inhibitor
- SLC6A2 (solute carrier family 6 member 2): biochemical pActivity 5.16; cellular pActivity 5.54
- CHRM5 (cholinergic receptor muscarinic 5): cellular pActivity 5.5
- RECQL (RecQ like helicase): biochemical pActivity 4.5
- NFO: biochemical pActivity 4.9
- ADRA2B (adrenoceptor alpha 2B): cellular pActivity 5.91
- NSD1 (nuclear receptor binding SET domain protein 1): biochemical pActivity 5.85
- THRB (thyroid hormone receptor beta): biochemical pActivity 8.1
- FBXO3 (F-box protein 3): biochemical pActivity 4.8
- HSD17B10 (hydroxysteroid 17-beta dehydrogenase 10): biochemical pActivity 4.6
- OPRM1 (opioid receptor mu 1): biochemical pActivity 5.23
- USP2 (ubiquitin specific peptidase 2): biochemical pActivity 4.83
- ALOX15 (arachidonate 15-lipoxygenase): biochemical pActivity 4.6
- SCN3A (sodium voltage-gated channel alpha subunit 3): biochemical pActivity 5.48
- PMP22 (peripheral myelin protein 22): biochemical pActivity 4.82
- RORC (RAR related orphan receptor C): biochemical pActivity 4.7
- TP53 (tumor protein p53): biochemical pActivity 5.15
- SLC6A3 (solute carrier family 6 member 3): biochemical pActivity 4.74
- MEN1 (menin 1): biochemical pActivity 4.55
- RPOB: biochemical pActivity 4.7
- TRYR: biochemical pActivity 4.87
- AOX1 (aldehyde oxidase 1): biochemical pActivity 5.48
- HRH3 (histamine receptor H3): biochemical pActivity 6.16
- CASP1 (caspase 1): biochemical pActivity 5.3
- RPOA: biochemical pActivity 4.7
- GMNN (geminin DNA replication inhibitor): biochemical pActivity 5.6
- HBB (hemoglobin subunit beta): biochemical pActivity 5.35
- DRD3 (dopamine receptor D3): biochemical pActivity 5.15; cellular pActivity 6.12
- SCN1A (sodium voltage-gated channel alpha subunit 1): biochemical pActivity 5.48
- BCHE (butyrylcholinesterase): biochemical pActivity 5.35
- PTGS2 (prostaglandin-endoperoxide synthase 2): biochemical pActivity 4.49
- ACHE (acetylcholinesterase (Yt blood group)): biochemical pActivity 6.03; cellular pActivity 5.57
- KDM4E (lysine demethylase 4E): biochemical pActivity 4.53
- NPSR1 (neuropeptide S receptor 1): biochemical pActivity 5.0
- CHRM4 (cholinergic receptor muscarinic 4): cellular pActivity 6.13
- ADRA1B (adrenoceptor alpha 1B): biochemical pActivity 5.6
- PTGS1 (prostaglandin-endoperoxide synthase 1): biochemical pActivity 4.49
- LMNA (lamin A/C): biochemical pActivity 4.97

Compound: QUINACRINE
